Organism: Mus musculus
Source: miEAA, miRPathDB GO Biological process mature

microRNAs (5):
mmu-miR-151-3p mmu-miR-1a-3p mmu-miR-206-3p mmu-miR-378b mmu-miR-463-3p

microRNA set: negative regulation of peptide secretion
